Organism: Homo sapiens
Source: Harmonizome dataset ChEA Transcription Factor Binding Site Profiles
Set type: transcription factor binding site profile
Association: gene-transcription factor binding site profile associations from low-throughput or high-throughput transcription factor functional studies
Measurement: association by data aggregation

Genes (99):
CDCA7, WRAP53, OPN3, ZFP62, KDM4C, PYM1, NFRKB, GRIA4, TLE4, OMD, ZWINT, CCDC66, PRSS16, PTBP3, ZNF616, ZBTB41, AFTPH, ZBTB8A, CAAP1, MAP7D3, FBXO36, TRIM33, PHTF1, INIP, SMC3,
PIP4K2C, RESF1, KBTBD2, MME, SMURF2, AHCTF1, ELOVL6, LRIG3, ARID5B, BNC1, YES1, GGPS1, CFL2, ACBD4, SCAI, RBPMS, COX18, TRIM24, TIMELESS, PICALM, DIAPH1, HMGN5, ZNF567, KRI1, KLHL7,
PHIP, DNMT3L, MZT1, RTN4, DDX17, SATB2, TPPP3, CD36, TRIP12, DCBLD1, DGKA, FGF2, CMKLR2, NPTX2, ECT2, DDX59, NNT, NUDCD1, EVX2, PRSS50, COBL, SFTPD, KLF6, RTN1, PARP14,
EEF1A1, NUP43, CHML, PPIP5K1, WDFY2, DUSP12, TIMM9, REV3L, SPSB2, FBXL20, GSTP1, BORA, APPBP2, CNTFR, IDH1, ZFP64, SOX5, LRP6, MTNR1A, ZNF711, GNB5, RBM26, DDX3X, MIS18BP1

Gene set: SALL1-21062744-HESC-HUMAN
Study: PMID:21062744
